Organism: Arabidopsis thaliana
Source: AGRIS AtRegNet (part 1 of 5)

DAP-seq targets, PMID 27203113 (13632):
2-Cys Prx B, 3BETAHSD/D2, 3xHMG-box2, 4CL1, 4CL2, 4CL3, 4CL5, 4CL8, 5-FCL, 5PTASE11, 5PTase12, 5PTASE13, 5PTase14, A/N-InvD, AAC1, AACT1, AAE13, AAE14, AAE15, AAE18, AAE3, AAH, AAP1, AAP6, AAP7,
AARE, AAS, AAT, ABA1, ABA4, ABC4, ABCA12, ABCA2, ABCA4, ABCA5, ABCA8, ABCB1, ABCB13, ABCB16, ABCB17, ABCB18, ABCB19, ABCB2, ABCB20, ABCB21, ABCB22, ABCB24, ABCB25, ABCB26, ABCB27,
ABCB28, ABCB29, ABCB3, ABCB6, ABCB7, ABCB9, ABCC1, ABCC11, ABCC12, ABCC14, ABCC3, ABCC4, ABCC8, ABCF1, ABCF4, ABCG1, ABCG11, ABCG12, ABCG13, ABCG14, ABCG16, ABCG18, ABCG19, ABCG2, ABCG20,
ABCG22, ABCG23, ABCG26, ABCG27, ABCG29, ABCG3, ABCG30, ABCG32, ABCG33, ABCG34, ABCG35, ABCG37, ABCG38, ABCG39, ABCG40, ABCG6, ABCG8, ABCG9, ABCI12, ABCI13, ABCI14, ABCI15, ABCI16, ABCI19, ABCI20,
ABCI7, ABF1, ABF2, ABF3, ABI1, ABI2, ABI3, ABI4, ABI5, ABIL2, ABIL3, ABO1, ABO6, ABS2, ACA.l, ACA1, ACA10, ACA11, ACA2, ACA7, ACA8, ACA9, ACAT2, ACBP1, ACBP3,
ACBP6, ACC1, ACC2, ACD1-LIKE, ACD11, ACD2, ACD32.1, ACD5, ACDO1, ACHT5, ACL, ACLA-1, ACLA-2, ACLA-3, ACLB-1, ACLB-2, ACO1, ACO2, ACOS5, ACP4, ACR10, ACR3, ACR4, ACR5, ACR7,
ACR8, ACS, ACS12, ACS2, ACS5, ACS6, ACS8, ACS9, ACT12, ACT7, ACX3, ACX4, ACX5, ACX6, ACYB-2, ADA2A, ADAP, ADC1, ADC2, ADCL, ADF11, ADF4, ADF5, ADF8, ADG1,
ADK1, ADK2, ADL6, ADNT1, ADR1, ADR1-L2, ADS1, ADS2, ADS4, ADT1, ADT2, ADT4, ADT5, ADT6, AFB2, AFB3, AFB5, AFH1, AFH14, AFO, AFP2, AFR, AG, AGAL1, AGAL2,
AGB1, AGC1.7, AGC2-1, AGD1, AGD6, AGF1, AGF2, AGG3, AGL104, AGL12, AGL13, AGL15, AGL16, AGL17, AGL19, AGL20, AGL24, AGL26, AGL30, AGL31, AGL33, AGL36, AGL38, AGL41, AGL42,
AGL46, AGL49, AGL52, AGL55, AGL56, AGL65, AGL66, AGL72, AGL77, AGL79, AGL8, AGL80, AGL83, AGL86, AGL91, AGL92, AGL94, AGL95, AGL96, AGO1, AGO10, AGO3, AGO4, AGO5, AGO7,
AGO9, AGP1, AGP10, AGP11, AGP12, AGP14, AGP15, AGP16, AGP17, AGP18, AGP19, AGP2, AGP21, AGP23, AGP24, AGP26, AGP3, AGP30, AGP31, AGP4, AGP40, AGP41, AGP5, AGP6, AGP7,
AGP9, AGT2, AGT3, AGY1, AHA10, AHBP-1B, AHG1, AHL1, AHL20, AHP1, AHP2, AHP4, AIB, AIF1, AIG2, AIL5, AIL7, AILP1, AIM1, AIP2, AIP3, AIR3, AIR9, AK-HSDH I, AKN2,
AKR2B, AL2, AL5, AL6, AL7, ALA2, ALA3, ALATS, ALB1, ALB3, ALB4, ALC, ALDH10A8, ALDH2B7, ALDH3F1, ALDH5F1, ALDH6B2, ALDH7B4, ALF4, ALF5, ALG3, ALIS1, ALIS5, ALMT1, ALMT12,
ALMT6, ALN, ALPHA DOX2, alpha-ADR, ALPHA-SNAP2, ALPHA-VPE, ALY1, ALY2, AME3, AMP1, AMR1, AMS, AMT1;1, AMT1;2, AMT1;4, AMT1;5, AMT2, AMY3, ANAC026, ANAC087, ANK1, ANNAT3, ANT, ANT1, ANX2,
AO1, AO4, AOAT2, AOC4, AOP1, AOP3, AOR, AOS, AOX1A, AOX1B, AOX1C, AP19, AP4.3A, APC1, APC10, APC3, APD1, APD2, APD4, APG12B, APG2, APG5, APG7, APK, APK1A,
APK2A, APK2B, APL2, APL4, APO1, APR1, APRL4, APRL6, APRR2, APRR6, APS1, APS2, APS3, APS4, APT1, APT2, APX1, APX2, APX3, APX5, APY1, APY2, AR192, AR791, ARA-2,
ARA1, ARA12, ARAC1, ARAC5, ARAD1, ARAD2, ARC5, ARD1, ARD3, ARF1, ARF10, ARF11, ARF19, ARF20, ARF21, ARF3, ARF6, ARFA1F, ARFB1A, ARGAH1, ARI12, ARI15, ARI2, ARI3, ARI4,
ARI8, ARK2, ARK3, ARL, ARLA1A, ARLA1B, ARLA1C, ARO2, ARO4, ARP1, ARP2, ARP4, ARP4A, ARP6, ARP8, ARPC1B, arpc2b, ARPN, ARR3, ARR9, ARSK1, ARV2, AS1, AS2, ASA1,
ASA2, ASB1, ASD2, ASF1B, ASG1, ASG2, ASG4, ASG8, ASHH1, ASHH3, ASHR2, ASIL2, ASL1, ASL15, ASML2, ASN1, ASP2, ASP4, ASP5, ASPG1, ASPGA1, ASPGB1, AST91, ASY2, AT-HF,
AT-HSFA5, AT-HSFB2B, At17.1, AT1G01073, AT1G01115, AT1G01170, AT1G01230, AT1G01250, AT1G01260, AT1G01305, AT1G01320, AT1G01355, AT1G01450, AT1G01453, AT1G01471, AT1G01490, AT1G01500, AT1G01540, AT1G01570, AT1G01630, AT1G01640, AT1G01710, AT1G01725, AT1G01730, AT1G01800,
AT1G01810, AT1G01830, AT1G01890, AT1G01980, AT1G01990, AT1G02030, AT1G02060, AT1G02070, AT1G02080, AT1G02110, AT1G02136, AT1G02290, AT1G02360, AT1G02380, AT1G02391, AT1G02405, AT1G02420, AT1G02460, AT1G02540, AT1G02570, AT1G02590, AT1G02630, AT1G02650, AT1G02660, AT1G02740,
AT1G02770, AT1G03010, AT1G03030, AT1G03040, AT1G03070, AT1G03140, AT1G03180, AT1G03210, AT1G03250, AT1G03260, AT1G03280, AT1G03350, AT1G03370, AT1G03390, AT1G03440, AT1G03506, AT1G03515, AT1G03580, AT1G03620, AT1G03700, AT1G03710, AT1G03720, AT1G03730, AT1G03760, AT1G03820,
AT1G03830, AT1G03910, AT1G03920, AT1G03940, AT1G03960, AT1G04000, AT1G04140, AT1G04171, AT1G04200, AT1G04230, AT1G04280, AT1G04290, AT1G04300, AT1G04350, AT1G04390, AT1G04425, AT1G04457, AT1G04470, AT1G04490, AT1G04500, AT1G04501, AT1G04660, AT1G04670, AT1G04680, AT1G04700,
AT1G04720, AT1G04770, AT1G04778, AT1G04780, AT1G04800, AT1G04810, AT1G04850, AT1G04880, AT1G04900, AT1G04910, AT1G04960, AT1G04970, AT1G04985, AT1G04990, AT1G05040, AT1G05060, AT1G05061, AT1G05120, AT1G05135, AT1G05136, AT1G05170, AT1G05210, AT1G05220, AT1G05240, AT1G05270,
AT1G05280, AT1G05290, AT1G05291, AT1G05340, AT1G05350, AT1G05450, AT1G05562, AT1G05640, AT1G05650, AT1G05660, AT1G05770, AT1G05805, AT1G05835, AT1G05894, AT1G05920, AT1G05950, AT1G05960, AT1G05970, AT1G06000, AT1G06050, AT1G06070, AT1G06100, AT1G06148, AT1G06149, AT1G06210,
AT1G06240, AT1G06250, AT1G06265, AT1G06270, AT1G06360, AT1G06380, AT1G06440, AT1G06450, AT1G06470, AT1G06480, AT1G06500, AT1G06560, AT1G06580, AT1G06650, AT1G06690, AT1G06710, AT1G06760, AT1G06790, AT1G06830, AT1G06840, AT1G06880, AT1G06990, AT1G07020, AT1G07100, AT1G07120,
AT1G07170, AT1G07175, AT1G07220, AT1G07280, AT1G07380, AT1G07470, AT1G07520, AT1G07550, AT1G07560, AT1G07580, AT1G07650, AT1G07702, AT1G07728, AT1G07740, AT1G07747, AT1G07760, AT1G07795, AT1G07830, AT1G07840, AT1G07870, AT1G07885, AT1G07920, AT1G07970, AT1G07990, AT1G08040,
AT1G08050, AT1G08165, AT1G08180, AT1G08220, AT1G08270, AT1G08280, AT1G08315, AT1G08350, AT1G08580, AT1G08610, AT1G08710, AT1G08735, AT1G08760, AT1G08800, AT1G08845, AT1G08900, AT1G08910, AT1G08940, AT1G09010, AT1G09060, AT1G09110, AT1G09130, AT1G09157, AT1G09170, AT1G09176,
AT1G09190, AT1G09195, AT1G09280, AT1G09310, AT1G09320, AT1G09330, AT1G09370, AT1G09390, AT1G09400, AT1G09440, AT1G09460, AT1G09470, AT1G09510, AT1G09520, AT1G09600, AT1G09660, AT1G09665, AT1G09750, AT1G09870, AT1G09880, AT1G10020, AT1G10090, AT1G10140, AT1G10150, AT1G10280,
AT1G10300, AT1G10310, AT1G10340, AT1G10385, AT1G10390, AT1G10400, AT1G10410, AT1G10490, AT1G10538, AT1G10590, AT1G10610, AT1G10640, AT1G10690, AT1G10740, AT1G10750, AT1G10890, AT1G10900, AT1G10990, AT1G11010, AT1G11050, AT1G11060, AT1G11070, AT1G11090, AT1G11100, AT1G11110,
AT1G11112, AT1G11120, AT1G11125, AT1G11150, AT1G11200, AT1G11210, AT1G11220, AT1G11230, AT1G11270, AT1G11280, AT1G11320, AT1G11330, AT1G11340, AT1G11360, AT1G11440, AT1G11480, AT1G11608, AT1G11620, AT1G11655, AT1G11660, AT1G11670, AT1G11684, AT1G11690, AT1G11740, AT1G11800,
AT1G11850, AT1G11860, AT1G11900, AT1G11915, AT1G11925, AT1G11930, AT1G11950, AT1G11990, AT1G12000, AT1G12030, AT1G12050, AT1G12070, AT1G12080, AT1G12100, AT1G12150, AT1G12170, AT1G12180, AT1G12230, AT1G12244, AT1G12290, AT1G12320, AT1G12330, AT1G12340, AT1G12380, AT1G12390,
AT1G12411, AT1G12423, AT1G12440, AT1G12460, AT1G12470, AT1G12500, AT1G12540, AT1G12570, AT1G12590, AT1G12620, AT1G12630, AT1G12670, AT1G12805, AT1G12850, AT1G12890, AT1G12938, AT1G12990, AT1G13130, AT1G13145, AT1G13160, AT1G13190, AT1G13195, AT1G13200, AT1G13240, AT1G13310,
AT1G13340, AT1G13350, AT1G13360, AT1G13370, AT1G13460, AT1G13470, AT1G13500, AT1G13540, AT1G13550, AT1G13609, AT1G13610, AT1G13640, AT1G13720, AT1G13730, AT1G13780, AT1G13810, AT1G13830, AT1G13910, AT1G13920, AT1G14010, AT1G14040, AT1G14048, AT1G14060, AT1G14170, AT1G14185,
AT1G14190, AT1G14200, AT1G14205, AT1G14240, AT1G14260, AT1G14270, AT1G14330, AT1G14345, AT1G14390, AT1G14518, AT1G14550, AT1G14560, AT1G14570, AT1G14630, AT1G14640, AT1G14642, AT1G14650, AT1G14686, AT1G14688, AT1G14710, AT1G14730, AT1G14780, AT1G14820, AT1G14890, AT1G14930,
AT1G14950, AT1G14960, AT1G14970, AT1G15002, AT1G15030, AT1G15120, AT1G15140, AT1G15165, AT1G15175, AT1G15190, AT1G15200, AT1G15230, AT1G15260, AT1G15270, AT1G15290, AT1G15370, AT1G15420, AT1G15430, AT1G15490, AT1G15530, AT1G15590, AT1G15620, AT1G15630, AT1G15680, AT1G15760,
AT1G15790, AT1G15800, AT1G15810, AT1G15825, AT1G15830, AT1G15840, AT1G15850, AT1G15890, AT1G15900, AT1G15940, AT1G16000, AT1G16100, AT1G16170, AT1G16180, AT1G16220, AT1G16250, AT1G16260, AT1G16310, AT1G16350, AT1G16450, AT1G16480, AT1G16489, AT1G16500, AT1G16510, AT1G16550,
AT1G16600, AT1G16630, AT1G16650, AT1G16670, AT1G16705, AT1G16770, AT1G16790, AT1G16810, AT1G16825, AT1G16830, AT1G16840, AT1G16870, AT1G16950, AT1G16960, AT1G17010, AT1G17080, AT1G17200, AT1G17230, AT1G17270, AT1G17277, AT1G17300, AT1G17340, AT1G17345, AT1G17360, AT1G17410,
AT1G17450, AT1G17500, AT1G17510, AT1G17540, AT1G17620, AT1G17630, AT1G17640, AT1G17665, AT1G17820, AT1G17940, AT1G17960, AT1G17970, AT1G18060, AT1G18090, AT1G18130, AT1G18170, AT1G18265, AT1G18270, AT1G18280, AT1G18335, AT1G18360, AT1G18382, AT1G18460, AT1G18485, AT1G18490,
AT1G18560, AT1G18700, AT1G18735, AT1G18760, AT1G18810, AT1G18830, AT1G18900, AT1G18950, AT1G18980, AT1G18990, AT1G19060, AT1G19070, AT1G19110, AT1G19115, AT1G19130, AT1G19160, AT1G19190, AT1G19210, AT1G19260, AT1G19310, AT1G19330, AT1G19390, AT1G19397, AT1G19420, AT1G19450,
AT1G19480, AT1G19485, AT1G19490, AT1G19500, AT1G19650, AT1G19660, AT1G19690, AT1G19710, AT1G19715, AT1G19740, AT1G19750, AT1G19835, AT1G19840, AT1G19860, AT1G19880, AT1G19900, AT1G19930, AT1G19970, AT1G20015, AT1G20060, AT1G20110, AT1G20130, AT1G20132, AT1G20150, AT1G20220,
AT1G20230, AT1G20270, AT1G20290, AT1G20310, AT1G20360, AT1G20370, AT1G20380, AT1G20390, AT1G20470, AT1G20570, AT1G20640, AT1G20657, AT1G20670, AT1G20680, AT1G20690, AT1G20691, AT1G20730, AT1G20735, AT1G20750, AT1G20790, AT1G20800, AT1G20816, AT1G20880, AT1G20910, AT1G20925,
AT1G20950, AT1G20967, AT1G20970, AT1G21000, AT1G21010, AT1G21050, AT1G21070, AT1G21090, AT1G21140, AT1G21150, AT1G21320, AT1G21327, AT1G21330, AT1G21370, AT1G21380, AT1G21395, AT1G21420, AT1G21470, AT1G21510, AT1G21528, AT1G21530, AT1G21540, AT1G21560, AT1G21580, AT1G21610,
AT1G21630, AT1G21651, AT1G21670, AT1G21680, AT1G21695, AT1G21722, AT1G21730, AT1G21738, AT1G21740, AT1G21780, AT1G21790, AT1G21810, AT1G21920, AT1G21925, AT1G21975, AT1G22030, AT1G22040, AT1G22060, AT1G22065, AT1G22067, AT1G22080, AT1G22160, AT1G22180, AT1G22190, AT1G22250,
AT1G22290, AT1G22350, AT1G22403, AT1G22410, AT1G22460, AT1G22470, AT1G22490, AT1G22510, AT1G22520, AT1G22540, AT1G22550, AT1G22670, AT1G22767, AT1G22800, AT1G22860, AT1G22882, AT1G22890, AT1G22900, AT1G22910, AT1G22930, AT1G22950, AT1G22960, AT1G22980, AT1G23030, AT1G23037,
AT1G23050, AT1G23052, AT1G23074, AT1G23110, AT1G23149, AT1G23150, AT1G23180, AT1G23200, AT1G23201, AT1G23230, AT1G23300, AT1G23350, AT1G23390, AT1G23520, AT1G23650, AT1G23710, AT1G23770, AT1G23780, AT1G23830, AT1G23850, AT1G23935, AT1G23960, AT1G23965, AT1G23970, AT1G24000,
AT1G24010, AT1G24060, AT1G24062, AT1G24095, AT1G24140, AT1G24148, AT1G24159, AT1G24160, AT1G24212, AT1G24220, AT1G24250, AT1G24256, AT1G24265, AT1G24267, AT1G24290, AT1G24330, AT1G24350, AT1G24360, AT1G24388, AT1G24440, AT1G24480, AT1G24485, AT1G24510, AT1G24530, AT1G24560,
AT1G24580, AT1G24600, AT1G24733, AT1G24735, AT1G25260, AT1G25370, AT1G25390, AT1G25400, AT1G25420, AT1G25430, AT1G25460, AT1G25472, AT1G25510, AT1G25530, AT1G25550, AT1G25570, AT1G26090, AT1G26100, AT1G26140, AT1G26160, AT1G26200, AT1G26208, AT1G26218, AT1G26220, AT1G26270,
AT1G26300, AT1G26330, AT1G26370, AT1G26500, AT1G26515, AT1G26520, AT1G26530, AT1G26540, AT1G26580, AT1G26590, AT1G26610, AT1G26620, AT1G26660, AT1G26690, AT1G26730, AT1G26740, AT1G26771, AT1G26773, AT1G26799, AT1G26815, AT1G26850, AT1G26860, AT1G26890, AT1G26900, AT1G26911,
AT1G26916, AT1G26920, AT1G26921, AT1G26930, AT1G26940, AT1G27000, AT1G27008, AT1G27050, AT1G27090, AT1G27100, AT1G27110, AT1G27120, AT1G27135, AT1G27160, AT1G27180, AT1G27200, AT1G27270, AT1G27285, AT1G27330, AT1G27461, AT1G27470, AT1G27590, AT1G27640, AT1G27660, AT1G27695,
AT1G27710, AT1G27750, AT1G27752, AT1G27850, AT1G27880, AT1G27890, AT1G27900, AT1G27921, AT1G27990, AT1G28000, AT1G28002, AT1G28007, AT1G28080, AT1G28090, AT1G28135, AT1G28160, AT1G28190, AT1G28240, AT1G28250, AT1G28280, AT1G28323, AT1G28327, AT1G28350, AT1G28375, AT1G28390,
AT1G28410, AT1G28447, AT1G28530, AT1G28570, AT1G28600, AT1G28630, AT1G28680, AT1G28690, AT1G28760, AT1G28815, AT1G28820, AT1G29040, AT1G29060, AT1G29070, AT1G29080, AT1G29090, AT1G29110, AT1G29140, AT1G29190, AT1G29220, AT1G29240, AT1G29250, AT1G29290, AT1G29320, AT1G29350,
AT1G29380, AT1G29470, AT1G29490, AT1G29500, AT1G29520, AT1G29530, AT1G29620, AT1G29660, AT1G29670, AT1G29680, AT1G29710, AT1G29720, AT1G29730, AT1G29740, AT1G29760, AT1G29770, AT1G29780, AT1G29790, AT1G29820, AT1G29830, AT1G29850, AT1G29870, AT1G29880, AT1G29960, AT1G30016,
AT1G30020, AT1G30050, AT1G30080, AT1G30090, AT1G30130, AT1G30180, AT1G30190, AT1G30200, AT1G30240, AT1G30250, AT1G30260, AT1G30290, AT1G30310, AT1G30340, AT1G30350, AT1G30470, AT1G30473, AT1G30475, AT1G30590, AT1G30600, AT1G30630, AT1G30660, AT1G30680, AT1G30690, AT1G30720,
AT1G30730, AT1G30750, AT1G30757, AT1G30760, AT1G30795, AT1G30814, AT1G30820, AT1G30910, AT1G30920, AT1G30935, AT1G30940, AT1G30960, AT1G31000, AT1G31040, AT1G31050, AT1G31072, AT1G31130, AT1G31240, AT1G31274, AT1G31300, AT1G31310, AT1G31319, AT1G31370, AT1G31390, AT1G31400,
AT1G31440, AT1G31450, AT1G31485, AT1G31490, AT1G31500, AT1G31510, AT1G31540, AT1G31550, AT1G31660, AT1G31690, AT1G31720, AT1G31730, AT1G31780, AT1G31790, AT1G31835, AT1G31850, AT1G31870, AT1G31900, AT1G31940, AT1G31950, AT1G31990, AT1G32030, AT1G32090, AT1G32110, AT1G32120,
AT1G32172, AT1G32190, AT1G32250, AT1G32290, AT1G32360, AT1G32375, AT1G32410, AT1G32415, AT1G32420, AT1G32530, AT1G32610, AT1G32650, AT1G32670, AT1G32690, AT1G32700, AT1G32740, AT1G32760, AT1G32763, AT1G32780, AT1G32890, AT1G32928, AT1G32950, AT1G32970, AT1G33010, AT1G33020,
AT1G33030, AT1G33080, AT1G33120, AT1G33170, AT1G33220, AT1G33230, AT1G33250, AT1G33265, AT1G33290, AT1G33340, AT1G33360, AT1G33380, AT1G33415, AT1G33420, AT1G33430, AT1G33440, AT1G33470, AT1G33480, AT1G33490, AT1G33500, AT1G33510, AT1G33530, AT1G33550, AT1G33610, AT1G33670,
AT1G33680, AT1G33700, AT1G33709, AT1G33710, AT1G33780, AT1G33785, AT1G33810, AT1G33811, AT1G33835, AT1G33860, AT1G33870, AT1G33900, AT1G33930, AT1G33970, AT1G34020, AT1G34042, AT1G34044, AT1G34046, AT1G34050, AT1G34097, AT1G34100, AT1G34110, AT1G34160, AT1G34200, AT1G34300,
AT1G34320, AT1G34340, AT1G34360, AT1G34380, AT1G34400, AT1G34405, AT1G34419, AT1G34420, AT1G34470, AT1G34500, AT1G34575, AT1G34580, AT1G34640, AT1G34750, AT1G35110, AT1G35150, AT1G35170, AT1G35180, AT1G35181, AT1G35186, AT1G35190, AT1G35200, AT1G35210, AT1G35220, AT1G35270,
AT1G35333, AT1G35340, AT1G35350, AT1G35370, AT1G35405, AT1G35420, AT1G35490, AT1G35510, AT1G35513, AT1G35535, AT1G35560, AT1G35617, AT1G35625, AT1G35640, AT1G35663, AT1G35690, AT1G35710, AT1G35735, AT1G35745, AT1G35770, AT1G35780, AT1G35790, AT1G35830, AT1G35840, AT1G35880,
AT1G35900, AT1G35980, AT1G36010, AT1G36050, AT1G36060, AT1G36070, AT1G36110, AT1G36150, AT1G36185, AT1G36190, AT1G36210, AT1G36225, AT1G36230, AT1G36270, AT1G36406, AT1G36420, AT1G36440, AT1G36441, AT1G36450, AT1G36500, AT1G36650, AT1G36675, AT1G36690, AT1G36730, AT1G36732,
AT1G36745, AT1G36770, AT1G36880, AT1G36890, AT1G36910, AT1G36940, AT1G36942, AT1G36980, AT1G36992, AT1G37012, AT1G37037, AT1G37040, AT1G37080, AT1G37090, AT1G38185, AT1G40076, AT1G40089, AT1G40104, AT1G41860, AT1G41930, AT1G42045, AT1G42110, AT1G42390, AT1G42396, AT1G42400,
AT1G42420, AT1G42430, AT1G42440, AT1G42450, AT1G42480, AT1G42490, AT1G42580, AT1G42703, AT1G42718, AT1G42924, AT1G43020, AT1G43030, AT1G43140, AT1G43145, AT1G43245, AT1G43260, AT1G43280, AT1G43502, AT1G43580, AT1G43600, AT1G43610, AT1G43624, AT1G43680, AT1G43690, AT1G43763,
AT1G43766, AT1G43770, AT1G43777, AT1G43781, AT1G43810, AT1G43860, AT1G43886, AT1G43910, AT1G43940, AT1G43997, AT1G44045, AT1G44080, AT1G44180, AT1G44191, AT1G44478, AT1G44542, AT1G44760, AT1G44790, AT1G44810, AT1G44920, AT1G44940, AT1G44970, AT1G44990, AT1G45000, AT1G45010,
AT1G45015, AT1G45035, AT1G45063, AT1G45110, AT1G45120, AT1G45150, AT1G45160, AT1G45163, AT1G45170, AT1G45180, AT1G45207, AT1G45231, AT1G45904, AT1G46048, AT1G46192, AT1G46840, AT1G47265, AT1G47271, AT1G47278, AT1G47300, AT1G47370, AT1G47389, AT1G47395, AT1G47480, AT1G47495,
AT1G47530, AT1G47565, AT1G47570, AT1G47578, AT1G47606, AT1G47655, AT1G47660, AT1G47705, AT1G47765, AT1G47780, AT1G47860, AT1G47900, AT1G47930, AT1G47970, AT1G47980, AT1G48080, AT1G48090, AT1G48100, AT1G48120, AT1G48145, AT1G48190, AT1G48200, AT1G48210, AT1G48220, AT1G48250,
AT1G48268, AT1G48280, AT1G48325, AT1G48330, AT1G48360, AT1G48390, AT1G48400, AT1G48450, AT1G48490, AT1G48510, AT1G48570, AT1G48580, AT1G48598, AT1G48610, AT1G48680, AT1G48698, AT1G48740, AT1G48750, AT1G48770, AT1G48820, AT1G48830, AT1G48840, AT1G48860, AT1G48870, AT1G48980,
AT1G48990, AT1G49000, AT1G49010, AT1G49020, AT1G49150, AT1G49180, AT1G49200, AT1G49210, AT1G49250, AT1G49260, AT1G49350, AT1G49370, AT1G49405, AT1G49420, AT1G49450, AT1G49475, AT1G49490, AT1G49560, AT1G49580, AT1G49590, AT1G49640, AT1G49650, AT1G49730, AT1G49800, AT1G49832,
AT1G49840, AT1G49850, AT1G49930, AT1G49960, AT1G49990, AT1G50020, AT1G50040, AT1G50100, AT1G50110, AT1G50130, AT1G50140, AT1G50220, AT1G50280, AT1G50330, AT1G50380, AT1G50440, AT1G50470, AT1G50570, AT1G50590, AT1G50620, AT1G50630, AT1G50650, AT1G50659, AT1G50691, AT1G50770,
AT1G50790, AT1G50850, AT1G50870, AT1G50970, AT1G51000, AT1G51080, AT1G51200, AT1G51210, AT1G51230, AT1G51240, AT1G51300, AT1G51320, AT1G51340, AT1G51350, AT1G51355, AT1G51380, AT1G51405, AT1G51430, AT1G51530, AT1G51540, AT1G51580, AT1G51645, AT1G51670, AT1G51720, AT1G51745,
AT1G51750, AT1G51790, AT1G51805, AT1G51820, AT1G51840, AT1G51850, AT1G51860, AT1G51900, AT1G51910, AT1G51970, AT1G51990, AT1G52060, AT1G52100, AT1G52110, AT1G52155, AT1G52180, AT1G52200, AT1G52211, AT1G52220, AT1G52310, AT1G52315, AT1G52320, AT1G52325, AT1G52370, AT1G52390,
AT1G52420, AT1G52440, AT1G52450, AT1G52470, AT1G52490, AT1G52540, AT1G52565, AT1G52600, AT1G52615, AT1G52620, AT1G52630, AT1G52650, AT1G52696, AT1G52730, AT1G52770, AT1G52780, AT1G52790, AT1G52800, AT1G52820, AT1G52825, AT1G52855, AT1G52860, AT1G52900, AT1G53035, AT1G53040,
AT1G53060, AT1G53070, AT1G53100, AT1G53110, AT1G53163, AT1G53180, AT1G53200, AT1G53220, AT1G53260, AT1G53325, AT1G53345, AT1G53350, AT1G53360, AT1G53366, AT1G53430, AT1G53440, AT1G53600, AT1G53610, AT1G53620, AT1G53630, AT1G53633, AT1G53635, AT1G53690, AT1G53770, AT1G53780,
AT1G53801, AT1G53860, AT1G53930, AT1G54010, AT1G54020, AT1G54070, AT1G54110, AT1G54120, AT1G54200, AT1G54215, AT1G54230, AT1G54280, AT1G54320, AT1G54355, AT1G54380, AT1G54385, AT1G54400, AT1G54410, AT1G54440, AT1G54445, AT1G54500, AT1G54530, AT1G54575, AT1G54590, AT1G54610,
AT1G54730, AT1G54750, AT1G54775, AT1G54790, AT1G54860, AT1G54920, AT1G54926, AT1G54950, AT1G54955, AT1G55030, AT1G55040, AT1G55050, AT1G55152, AT1G55175, AT1G55200, AT1G55210, AT1G55240, AT1G55260, AT1G55265, AT1G55270, AT1G55340, AT1G55360, AT1G55365, AT1G55410, AT1G55440,
AT1G55535, AT1G55546, AT1G55590, AT1G55680, AT1G55700, AT1G55750, AT1G55805, AT1G55820, AT1G55830, AT1G55930, AT1G56020, AT1G56040, AT1G56060, AT1G56120, AT1G56130, AT1G56145, AT1G56150, AT1G56210, AT1G56230, AT1G56233, AT1G56242, AT1G56290, AT1G56420, AT1G56490, AT1G56520,
AT1G56540, AT1G56553, AT1G56630, AT1G56640, AT1G56660, AT1G56670, AT1G56675, AT1G56710, AT1G56720, AT1G57590, AT1G57613, AT1G57620, AT1G57670, AT1G57690, AT1G57700, AT1G57770, AT1G57780, AT1G57835, AT1G57850, AT1G57906, AT1G58007, AT1G58025, AT1G58037, AT1G58040, AT1G58050,
AT1G58055, AT1G58060, AT1G58070, AT1G58220, AT1G58230, AT1G58235, AT1G58245, AT1G58248, AT1G58390, AT1G58400, AT1G58410, AT1G58420, AT1G58561, AT1G58643, AT1G59453, AT1G59550, AT1G59630, AT1G59660, AT1G59675, AT1G59710, AT1G59740, AT1G59770, AT1G59780, AT1G59910, AT1G59970,
AT1G60010, AT1G60060, AT1G60070, AT1G60110, AT1G60160, AT1G60180, AT1G60200, AT1G60240, AT1G60320, AT1G60360, AT1G60400, AT1G60410, AT1G60420, AT1G60480, AT1G60525, AT1G60580, AT1G60590, AT1G60670, AT1G60680, AT1G60700, AT1G60783, AT1G60890, AT1G60900, AT1G60910, AT1G60990,
AT1G60995, AT1G61050, AT1G61060, AT1G61160, AT1G61190, AT1G61255, AT1G61260, AT1G61270, AT1G61330, AT1G61350, AT1G61370, AT1G61400, AT1G61420, AT1G61460, AT1G61480, AT1G61542, AT1G61600, AT1G61640, AT1G61650, AT1G61660, AT1G61665, AT1G61670, AT1G61685, AT1G61710, AT1G61740,
AT1G61750, AT1G61760, AT1G61770, AT1G61790, AT1G61795, AT1G61830, AT1G61840, AT1G61850, AT1G61880, AT1G61890, AT1G61900, AT1G62010, AT1G62020, AT1G62030, AT1G62080, AT1G62130, AT1G62190, AT1G62240, AT1G62250, AT1G62270, AT1G62290, AT1G62301, AT1G62305, AT1G62310, AT1G62320,
AT1G62333, AT1G62370, AT1G62410, AT1G62420, AT1G62450, AT1G62480, AT1G62520, AT1G62730, AT1G62760, AT1G62770, AT1G62790, AT1G62820, AT1G62840, AT1G62863, AT1G62870, AT1G62880, AT1G62970, AT1G62981, AT1G63010, AT1G63040, AT1G63060, AT1G63070, AT1G63080, AT1G63100, AT1G63110,
AT1G63140, AT1G63205, AT1G63230, AT1G63240, AT1G63300, AT1G63310, AT1G63350, AT1G63420, AT1G63430, AT1G63490, AT1G63522, AT1G63530, AT1G63550, AT1G63590, AT1G63610, AT1G63630, AT1G63640, AT1G63660, AT1G63720, AT1G63730, AT1G63850, AT1G63855, AT1G63860, AT1G63870, AT1G63950,
AT1G63980, AT1G64010, AT1G64035, AT1G64050, AT1G64065, AT1G64150, AT1G64180, AT1G64190, AT1G64255, AT1G64270, AT1G64330, AT1G64340, AT1G64370, AT1G64385, AT1G64500, AT1G64590, AT1G64600, AT1G64610, AT1G64620, AT1G64625, AT1G64628, AT1G64650, AT1G64710, AT1G64800, AT1G64820,
AT1G64850, AT1G64910, AT1G65000, AT1G65090, AT1G65120, AT1G65130, AT1G65140, AT1G65180, AT1G65200, AT1G65230, AT1G65250, AT1G65270, AT1G65385, AT1G65481, AT1G65541, AT1G65560, AT1G65570, AT1G65642, AT1G65690, AT1G65710, AT1G65750, AT1G65760, AT1G65810, AT1G65830, AT1G65850,
AT1G65870, AT1G65875, AT1G65907, AT1G65940, AT1G65950, AT1G65985, AT1G66045, AT1G66060, AT1G66070, AT1G66080, AT1G66130, AT1G66180, AT1G66190, AT1G66210, AT1G66245, AT1G66250, AT1G66320, AT1G66345, AT1G66430, AT1G66440, AT1G66460, AT1G66475, AT1G66480, AT1G66510, AT1G66553,
AT1G66650, AT1G66660, AT1G66690, AT1G66760, AT1G66810, AT1G66820, AT1G66830, AT1G66870, AT1G66910, AT1G66930, AT1G66990, AT1G67020, AT1G67050, AT1G67120, AT1G67130, AT1G67160, AT1G67180, AT1G67190, AT1G67270, AT1G67300, AT1G67310, AT1G67325, AT1G67328, AT1G67340, AT1G67410,
AT1G67420, AT1G67430, AT1G67455, AT1G67460, AT1G67480, AT1G67510, AT1G67530, AT1G67540, AT1G67570, AT1G67590, AT1G67600, AT1G67635, AT1G67640, AT1G67670, AT1G67680, AT1G67700, AT1G67720, AT1G67760, AT1G67792, AT1G67820, AT1G67855, AT1G67910, AT1G67950, AT1G68070, AT1G68080,
AT1G68110, AT1G68160, AT1G68185, AT1G68200, AT1G68270, AT1G68300, AT1G68350, AT1G68420, AT1G68440, AT1G68470, AT1G68490, AT1G68500, AT1G68552, AT1G68568, AT1G68570, AT1G68585, AT1G68650, AT1G68680, AT1G68735, AT1G68780, AT1G68810, AT1G68820, AT1G68845, AT1G68860, AT1G68905,
AT1G68930, AT1G68940, AT1G68960, AT1G69020, AT1G69030, AT1G69060, AT1G69080, AT1G69110, AT1G69130, AT1G69140, AT1G69150, AT1G69170, AT1G69190, AT1G69210, AT1G69300, AT1G69330, AT1G69350, AT1G69420, AT1G69430, AT1G69450, AT1G69480, AT1G69543, AT1G69580, AT1G69587, AT1G69590,
AT1G69610, AT1G69710, AT1G69760, AT1G69790, AT1G69828, AT1G69860, AT1G69890, AT1G69910, AT1G69980, AT1G69990, AT1G70020, AT1G70100, AT1G70120, AT1G70130, AT1G70160, AT1G70280, AT1G70360, AT1G70380, AT1G70390, AT1G70400, AT1G70420, AT1G70430, AT1G70505, AT1G70620, AT1G70630,
AT1G70640, AT1G70720, AT1G70740, AT1G70750, AT1G70770, AT1G70790, AT1G70820, AT1G70860, AT1G70870, AT1G70900, AT1G70990, AT1G71000, AT1G71015, AT1G71020, AT1G71070, AT1G71180, AT1G71235, AT1G71240, AT1G71250, AT1G71280, AT1G71360, AT1G71410, AT1G71480, AT1G71690, AT1G71691,
AT1G71700, AT1G71710, AT1G71866, AT1G71870, AT1G71950, AT1G71970, AT1G72010, AT1G72110, AT1G72130, AT1G72140, AT1G72180, AT1G72190, AT1G72200, AT1G72210, AT1G72220, AT1G72240, AT1G72250, AT1G72270, AT1G72290, AT1G72390, AT1G72410, AT1G72416, AT1G72430, AT1G72460, AT1G72480,
AT1G72500, AT1G72570, AT1G72620, AT1G72700, AT1G72720, AT1G72760, AT1G72790, AT1G72820, AT1G72840, AT1G72860, AT1G72870, AT1G72950, AT1G73066, AT1G73090, AT1G73170, AT1G73210, AT1G73240, AT1G73350, AT1G73380, AT1G73390, AT1G73470, AT1G73510, AT1G73620, AT1G73655, AT1G73700,
AT1G73750, AT1G73760, AT1G73860, AT1G73875, AT1G73885, AT1G73930, AT1G73950, AT1G73980, AT1G74055, AT1G74060, AT1G74120, AT1G74130, AT1G74140, AT1G74240, AT1G74250, AT1G74300, AT1G74330, AT1G74360, AT1G74370, AT1G74410, AT1G74450, AT1G74460, AT1G74470, AT1G74510, AT1G74640,
AT1G74680, AT1G74730, AT1G74750, AT1G74770, AT1G74790, AT1G74800, AT1G74820, AT1G74910, AT1G74940, AT1G74990, AT1G75000, AT1G75090, AT1G75160, AT1G75170, AT1G75180, AT1G75190, AT1G75210, AT1G75230, AT1G75280, AT1G75295, AT1G75370, AT1G75420, AT1G75460, AT1G75480, AT1G75510,
AT1G75560, AT1G75570, AT1G75580, AT1G75590, AT1G75600, AT1G75610, AT1G75620, AT1G75640, AT1G75670, AT1G75710, AT1G75720, AT1G75730, AT1G75800, AT1G75810, AT1G75870, AT1G75880, AT1G75891, AT1G75900, AT1G75960, AT1G75980, AT1G76000, AT1G76010, AT1G76065, AT1G76110, AT1G76120,
AT1G76140, AT1G76170, AT1G76190, AT1G76200, AT1G76220, AT1G76230, AT1G76240, AT1G76250, AT1G76270, AT1G76280, AT1G76330, AT1G76370, AT1G76440, AT1G76460, AT1G76510, AT1G76530, AT1G76550, AT1G76580, AT1G76590, AT1G76600, AT1G76610, AT1G76630, AT1G76770, AT1G76780, AT1G76800,
AT1G76840, AT1G76878, AT1G76880, AT1G76911, AT1G76940, AT1G76955, AT1G76980, AT1G77030, AT1G77040, AT1G77060, AT1G77090, AT1G77095, AT1G77131, AT1G77170, AT1G77200, AT1G77250, AT1G77260, AT1G77270, AT1G77280, AT1G77310, AT1G77330, AT1G77340, AT1G77350, AT1G77370, AT1G77405,
AT1G77460, AT1G77480, AT1G77500, AT1G77520, AT1G77525, AT1G77570, AT1G77580, AT1G77600, AT1G77620, AT1G77650, AT1G77655, AT1G77680, AT1G77682, AT1G77730, AT1G77746, AT1G77750, AT1G77780, AT1G77800, AT1G77840, AT1G77855, AT1G77885, AT1G77890, AT1G77910, AT1G77930, AT1G77932

Transcription factor: MYB31 (AT1G74650)
